ICD10:G61
Homo sapiens, DISEASES (Jensen lab), knowledge channel; confidence from 1 to 5

Genes annotated directly (1):
- TNF (tumor necrosis factor): confidence 5, MedlinePlus
